# ZNF626 (zinc finger protein 626)

Organism: Homo sapiens
Source: DoRothEA, low-confidence levels D and E
Confidence scale: A (highest, curated) to E (lowest, predicted from motifs or co-expression)

Confidence E, positive mode of regulation (106):
MSL2, ZNF268, SUPT20H, ERCC4, ZZZ3, RPL7L1, TASOR, ARL10, CMTR2, THAP5, CDK13, TRIM23, PURA, ZNF568, ZSCAN26, DNAJC28, KRCC1, ZFP14, ZNF214, TCTN1, TMEM68, ZNF420, ZMYM4, KBTBD6, ZNF84,
ZNF148, ZNF623, CASP8AP2, SMARCAD1, TRUB1, ZNF585B, DCAF17, ZNF546, ZNF510, THNSL1, ZNF429, ZNF329, RCHY1, GPALPP1, ZNF790, ALG10B, AASDH, TMEM170A, ZNF260, PGBD4, AASDHPPT, ZNF264, EFCAB7, ZNF415, SENP8,
CEP20, ZFP90, ZNF677, EIF2D, MAP9, ZNF737, ZNF41, HEMK2, NSL1, DPY19L4, KPNA5, MTNAP1, PTCD2, GOPC, IFT80, ZNF776, ZNF569, USP51, ANAPC16, ZNF180, BBS10, RAD17, POLI, ZFP30, ZNF486,
ZNF780A, ZNF404, ICE2, ZFP82, PCMTD1, SLC35B3, ZNF43, DUSP19, UTP14C, ZBED8, ZNF470, ARL14EP, ZNF253, GABPA, ZNF107, OCIAD1, APPBP2, C10orf88, ATXN7L3B, YIPF4, PGGT1B, ZNF594, VPS50, TMEM260, SETMAR,
MBLAC2, ZNF772, ZMYM1, RNF170, ZNF616, TOGARAM1
